Gene list: Tufted angioma
Species: Homo sapiens
Database: Enrichr library Rare Diseases AutoRIF ARCHS4 Predictions
Set type: genes associated with a disease
Resource: https://amp.pharm.mssm.edu/geneshot/

Genes (200):
TNS1 SPTBN1 SOX18 SMTN PLVAP A2M LAMC1 CLEC14A NHERF2 TJP1 SERPINH1 PDGFB SELENON NCKAP1 SLC12A4 ADGRF5 TP53I11 TJP2 BOK NOTCH4 BMP6 EPB41L2 AFAP1L1 PCDH12 AP3D1
SORBS3 RRBP1 ABL1 AC255361.1 CAVIN1 PCDH1 LRRC32 ITGA9 MTSS2 HTRA1 FLT4 NFE2L1 SLC39A14 C1S THBS1 DAB2IP UNC5B MAP4K4 TIE1 PDGFRB MCAM C1QTNF5 DLL4 PLCB3 EPAS1
DOCK6 C1orf115 EXOC3L1 ATRN DYSF LAMA4 MMRN2 DLC1 FNDC3B ESAM FBLIM1 FGD5 HTRA3 TSPAN9 RAPGEF3 LDB2 HSPG2 ROBO4 PLXND1 PHLDB1 RASIP1 PXDN SASH1 FSTL1 SEMA3G
SYNPO KIF1C MMP14 COL18A1 APLN GJA5 PIP5K1C CDH5 RPS6KA2 ITGB1 BCAR1 TAOK2 FSCN1 NDST1 CCM2L TEK KIF5B MINK1 EGFL7 EHD2 VWF TTYH3 DIPK2B LRP1 SH3PXD2B
LAMB1 ITM2C NACC2 HSPA12B DAPK3 NID1 NUCB1 ADAM15 CDC42EP1 CTNND1 ARHGEF15 LIMS2 PLOD1 PXDC1 GSN ANGPTL2 LRRC8A ARHGEF17 ARHGAP31 LYVE1 PTPRM ZCCHC24 ADGRL4 FZD4 DCHS1
ENG IGFBP7 LAMB2 CLIP2 PECAM1 RAMP2 ADGRA2 SNX33 CTNNA1 FERMT2 BCL6B DOCK1 CRIM1 C1R CALCRL ECSCR SERPING1 KDR CLIC4 FLT1 MEGF8 FURIN SHANK3 ECE1 TNS2
HDLBP EFNB2 APP HYAL2 SPARC PALM2AKAP2 SH3D19 COL15A1 GNA12 SHC1 CLDN5 JCAD JAG2 THSD1 ARAP3 AQP1 TANC1 TGFBR2 CD81 LIFR ZC3H7B GASK1B ADAMTS7 ITGA5 CNOT12
DOCK4 CTIF SCARA3 RHOJ EFEMP1 CTNNB1 COL4A1 PLEKHM2 MYO1C RHOB COL4A2 GJA4 CD93 PTPRB EPHB4 CDC42BPB NOS3 KANK2 ACVRL1 SKI MPRIP ATN1 CSRP1 FAM43A PEAR1
